# negative regulation of neural precursor cell proliferation

Organism: Danio rerio
Source: Gene Ontology annotations
Aspect: biological process
Evidence codes: IMP mutant phenotype

Any process that stops, prevents, or reduces the frequency, rate or extent of neural precursor cell proliferation.

Genes annotated directly (2):
- chd8 (chromodomain helicase DNA binding protein 8): involved in, IMP PMID:25294932
- cdh2 (cadherin 2, type 1, N-cadherin (neuronal)): acts upstream of or within, IMP PMID:21389116

Further genes annotated to more specific terms (1):
- sirt2 (sirtuin 2 (silent mating type information regulation 2, homolog) 2 (S. cerevisiae))

Identifier: GO:2000178
Parent terms: is a negative regulation of cell population proliferation; is a regulation of neural precursor cell proliferation
Regulates: negatively regulates neural precursor cell proliferation
Child terms with annotated genes: negative regulation of oligodendrocyte progenitor proliferation (1)
